Relations of Homo sapiens HADHA in curated interaction databases, through Pathway Commons

HADHA interacts with AAR2 (BioGRID) [PMID 28515276, 35831314]; AARS2 (BioGRID) [PMID 34079125]; AASS (BioGRID) [PMID 31536960]; ABCC6 (BioGRID) [PMID 29704455]; ABCF2 (BioGRID) [PMID 21988832]; ACAD9 (BioGRID) [PMID 32877691]; ACE2 (BioGRID) [PMID 34709727]; ACOT9 (BioGRID) [PMID 31536960]; ACTB (BioGRID) [PMID 31536960]; ACTC1 (BioGRID) [PMID 30890647]; ADARB1 (BioGRID) [PMID 32433965]; ADNP (BioGRID) [PMID 35831314]; AGPS (BioGRID) [PMID 31536960]; AGR2 (BioGRID) [PMID 30575818]; AGRN (BioGRID) [PMID 33961781]; AHCY (IntAct) [PMID 28877994]; AIFM1 (BioGRID) [PMID 34079125]; AKTIP (BioGRID) [PMID 27512140]; ALK (IntAct/BioGRID) [PMID 35384245]; ANKRD34C (BioGRID) [PMID 31536960]; ANLN (BioGRID) [PMID 31586073]; AP1S2 (BioGRID) [PMID 31536960]; APOE (BioGRID) [PMID 31536960]; APP (IntAct) [PMID 30664241]; ASPH (BioGRID) [PMID 31536960].
HADHA interacts with ASXL1 (BioGRID) [PMID 36180891]; ASXL2 (BioGRID) [PMID 36180891]; ASXL3 (BioGRID) [PMID 36180891]; ATAD3A (IntAct) [PMID 22453275]; ATAD3B (IntAct) [PMID 22453275]; ATF2 (IntAct/BioGRID) [PMID 22304920]; ATG101 (IntAct/BioGRID) [PMID 20562859]; ATL3 (BioGRID) [PMID 26344197]; ATP1A1 (BioGRID) [PMID 35681168]; ATP1B1 (BioGRID) [PMID 26344197]; ATP5F1A (BioGRID) [PMID 31536960]; ATP5F1B (IntAct/BioGRID) [PMID 28892042, 31536960]; ATP5F1C (BioGRID) [PMID 31536960]; ATP5MG (BioGRID) [PMID 31536960]; ATP5MK (BioGRID) [PMID 31536960]; ATP5PB (BioGRID) [PMID 31536960]; ATP5PD (IntAct/BioGRID) [PMID 30021884]; ATP5PO (BioGRID) [PMID 31536960]; ATXN2L (BioGRID) [PMID 21988832]; AUH (BioGRID) [PMID 32877691]; AURKAIP1 (IntAct/BioGRID) [PMID 29568061]; AXL (IntAct/BioGRID) [PMID 32707033]; B3GALT6 (BioGRID) [PMID 33961781]; BAG1 (BioGRID) [PMID 34428256]; BAP1 (BioGRID) [PMID 34591877, 35446349].
HADHA interacts with BCAR3 (IntAct) [PMID 17353931]; BCKDHA (BioGRID) [PMID 31536960]; BET1 (IntAct/BioGRID) [PMID 29568061]; BIRC3 (BioGRID) [PMID 30948266]; BMI1 (IntAct) [PMID 34316702]; BRD4 (BioGRID) [PMID 31239290]; BRD7 (BioGRID) [PMID 30940648]; BRSK1 (IntAct/BioGRID) [PMID 32707033]; BTF3 (BioGRID) [PMID 33644029]; BTK (IntAct/BioGRID) [PMID 21080425]; C11orf58 (BioGRID) [PMID 35831314]; C1QBP (IntAct/BioGRID) [PMID 28892042, 32877691]; C9orf78 (BioGRID) [PMID 35241646]; CA9 (BioGRID) [PMID 23181366]; CALR (BioGRID) [PMID 31536960]; CAMKV (IntAct/BioGRID) [PMID 32707033]; CAND1 (IntAct/BioGRID) [PMID 21145461]; CANX (IntAct/BioGRID) [PMID 29568061, 31536960]; CAPZA2 (IntAct/BioGRID) [PMID 26496610]; CAPZB (BioGRID) [PMID 35271311]; CASK (BioGRID) [PMID 33961781]; CBLL1 (IntAct/BioGRID) [PMID 36266428]; CBX1 (IntAct/BioGRID) [PMID 26496610]; CCDC50 (BioGRID) [PMID 33961781]; CCDC8 (BioGRID) [PMID 24711643].
HADHA interacts with CCDC90B (BioGRID) [PMID 32877691]; CCND1 (BioGRID) [PMID 21654808]; CCNF (BioGRID) [PMID 36114006]; CD274 (BioGRID) [PMID 32941674]; CD44 (IntAct/BioGRID) [PMID 28514442, 33961781]; CD74 (IntAct/BioGRID) [PMID 21988832, 30833792]; CDC34 (BioGRID) [PMID 29564676]; CDC73 (BioGRID) [PMID 27462432]; CDH1 (IntAct/BioGRID) [PMID 34591612]; CDH5 (IntAct/BioGRID) [PMID 28514442, 33961781]; CDH8 (IntAct/BioGRID) [PMID 28514442, 33961781]; CDK13 (IntAct/BioGRID) [PMID 32707033]; CDK2 (BioGRID) [PMID 21319273]; CDK7 (BioGRID) [PMID 36042349]; CETN3 (BioGRID) [PMID 30251372]; CFDP1 (IntAct/BioGRID) [PMID 24981860]; CFTR (IntAct) [PMID 36012204]; CHMP4B (BioGRID) [PMID 31586073]; CIT (BioGRID) [PMID 31586073]; CLEC4D (BioGRID) [PMID 34709727]; CLEC4E (BioGRID) [PMID 34709727]; CLPP (BioGRID) [PMID 31536960, 32628020]; CNR2 (IntAct/BioGRID) [PMID 31616248]; COA3 (BioGRID) [PMID 31536960]; COL6A1 (BioGRID) [PMID 31536960].
HADHA interacts with COPS2 (BioGRID) [PMID 35831314]; COPS3 (BioGRID) [PMID 35831314]; CORO1C (BioGRID) [PMID 31536960]; COX14 (IntAct/BioGRID) [PMID 29568061]; COX4I1 (IntAct/BioGRID) [PMID 29568061, 31536960, 34079125]; COX5A (BioGRID) [PMID 31536960]; COX6C (BioGRID) [PMID 31536960]; COX7A2 (BioGRID) [PMID 31536960]; COX7A2L (BioGRID) [PMID 31536960]; COX7C (BioGRID) [PMID 31536960]; COX8A (BioGRID) [PMID 31536960, 34079125]; CPT1A (BioGRID) [PMID 31536960]; CS (BioGRID) [PMID 32877691, 34079125]; CSNK1G2 (IntAct/BioGRID) [PMID 32707033]; CSNK2A2 (IntAct/BioGRID) [PMID 23455922, 32707033, 35271311]; CTSL (BioGRID) [PMID 34709727]; CTTN (IntAct) [PMID 28877994]; CUL3 (BioGRID) [PMID 35563538]; CUL7 (BioGRID) [PMID 24711643]; CUL9 (BioGRID) [PMID 31343991]; CXCR4 (BioGRID) [PMID 33961781]; CYB5R1 (BioGRID) [PMID 31536960]; CYB5R3 (BioGRID) [PMID 31536960]; CYC1 (BioGRID) [PMID 31536960]; CYP51A1 (BioGRID) [PMID 31536960].
HADHA interacts with DCAF1 (HPRD) [PMID 18332868]; DDA1 (IntAct/BioGRID) [PMID 20562859]; DDB1 (BioGRID) [PMID 35271311]; DDR2 (IntAct/BioGRID) [PMID 35384245]; DDRGK1 (BioGRID) [PMID 32807901]; DDX28 (IntAct) [PMID 28892042]; DDX3X (BioGRID) [PMID 34445801]; DHRS2 (BioGRID) [PMID 33961781]; DLAT (IntAct) [PMID 28892042]; DLD (IntAct) [PMID 28892042]; DLST (IntAct) [PMID 28892042]; DNAI7 (IntAct/BioGRID) [PMID 30021884]; DNAJC1 (BioGRID) [PMID 33957083]; DNAJC11 (BioGRID) [PMID 33957083]; DNAJC15 (BioGRID) [PMID 33957083]; DNAJC19 (BioGRID) [PMID 33957083]; DNAJC25 (BioGRID) [PMID 33957083]; DPP4 (BioGRID) [PMID 34709727]; E2F3 (IntAct) [PMID 22157815]; ECT2 (BioGRID) [PMID 31586073]; EEF2 (BioGRID) [PMID 31536960]; EFTUD2 (BioGRID) [PMID 28515276]; EGLN3 (BioGRID) [PMID 26972000]; EMC2 (BioGRID) [PMID 31536960]; EMD (BioGRID) [PMID 23443559].
HADHA interacts with ENTHD1 (IntAct/BioGRID) [PMID 30021884]; EP300 (BioGRID) [PMID 33742100]; EPB41 (IntAct) [PMID 17353931]; EPHA4 (IntAct/BioGRID) [PMID 35384245]; EPHA5 (IntAct/BioGRID) [PMID 35384245]; EPHA7 (IntAct/BioGRID) [PMID 35384245]; EPHB2 (IntAct/BioGRID) [PMID 35384245]; EPHX1 (BioGRID) [PMID 26344197]; ERAL1 (IntAct) [PMID 28892042]; ESR1 (BioGRID) [PMID 33731348]; ESR2 (IntAct/BioGRID) [PMID 25604459, 29509190]; ETFA (BioGRID) [PMID 22939629]; EXD2 (BioGRID) [PMID 32877691]; EZH2 (BioGRID) [PMID 36517590]; FARP1 (BioGRID) [PMID 33961781]; FASTKD2 (IntAct) [PMID 28892042]; FASTKD3 (IntAct) [PMID 20869947]; FBP1 (BioGRID) [PMID 32041737]; FBXW7 (BioGRID) [PMID 25720964]; FGD5 (BioGRID) [PMID 33762435]; FGF11 (BioGRID) [PMID 28027390]; FGFR1 (IntAct/BioGRID) [PMID 35384245]; FGFR2 (IntAct/BioGRID) [PMID 35384245]; FGFR3 (IntAct/BioGRID) [PMID 35384245]; FGFR4 (IntAct/BioGRID) [PMID 35384245].
HADHA interacts with FHIP2B (IntAct) [PMID 34882091]; FMR1 (IntAct) [PMID 32525608]; FN1 (IntAct/BioGRID) [PMID 19738201]; FTH1 (BioGRID) [PMID 31536960]; FURIN (BioGRID) [PMID 34709727]; FZR1 (BioGRID) [PMID 33306668]; GABARAP (IntAct) [PMID 20562859]; GABARAPL1 (IntAct/BioGRID) [PMID 20562859]; GABARAPL2 (IntAct/BioGRID) [PMID 20562859]; GATD3 (BioGRID) [PMID 32877691]; GFM1 (BioGRID) [PMID 32877691]; GLDC (BioGRID) [PMID 34244482]; GLG1 (BioGRID) [PMID 33961781]; GNA11 (BioGRID) [PMID 31536960]; GNAO1 (BioGRID) [PMID 31536960]; GNG5 (BioGRID) [PMID 31536960]; GPC1 (BioGRID) [PMID 33961781]; GPC2 (BioGRID) [PMID 33961781]; GPC3 (BioGRID) [PMID 33961781]; GPC4 (BioGRID) [PMID 33961781]; GPC6 (BioGRID) [PMID 33961781]; GPS1 (BioGRID) [PMID 35831314]; GRHL1 (IntAct) [PMID 35013237]; GRSF1 (BioGRID) [PMID 23473034, 29395067]; GRWD1 (BioGRID) [PMID 29991511].
HADHA interacts with GSK3B (BioGRID) [PMID 30711629]; GYS1 (BioGRID) [PMID 35831314]; H3C1 (IntAct/BioGRID) [PMID 29568061]; H3C10 (IntAct/BioGRID) [PMID 29568061]; H3C11 (IntAct/BioGRID) [PMID 29568061]; H3C12 (IntAct/BioGRID) [PMID 29568061]; H3C2 (IntAct/BioGRID) [PMID 29568061]; H3C3 (IntAct/BioGRID) [PMID 29568061]; H3C4 (IntAct/BioGRID) [PMID 29568061]; H3C6 (IntAct/BioGRID) [PMID 29568061]; H3C7 (IntAct/BioGRID) [PMID 29568061]; H3C8 (IntAct/BioGRID) [PMID 29568061]; H4C1 (BioGRID) [PMID 27248496, 30804502]; H4C11 (BioGRID) [PMID 27248496, 30804502]; H4C12 (BioGRID) [PMID 27248496, 30804502]; H4C13 (BioGRID) [PMID 27248496, 30804502]; H4C14 (BioGRID) [PMID 27248496, 30804502]; H4C15 (BioGRID) [PMID 27248496, 30804502]; H4C16 (BioGRID) [PMID 27248496, 30804502]; H4C2 (BioGRID) [PMID 27248496, 30804502]; H4C3 (BioGRID) [PMID 27248496, 30804502]; H4C4 (BioGRID) [PMID 27248496, 30804502]; H4C5 (BioGRID) [PMID 27248496, 30804502]; H4C6 (BioGRID) [PMID 27248496, 30804502]; H4C8 (BioGRID) [PMID 27248496, 30804502].
HADHA interacts with H4C9 (BioGRID) [PMID 27248496, 30804502]; HADHB (IntAct/BioGRID) [PMID 22939629, 24981860, 26344197, 28514442, 30850536, 31536960 and 2 more]; HAPSTR1 (BioGRID) [PMID 35776542]; HASPIN (IntAct/BioGRID) [PMID 32707033]; HDAC2 (BioGRID) [PMID 30737378]; HDAC5 (BioGRID) [PMID 21081666]; HDAC6 (BioGRID) [PMID 35676659]; HDLBP (BioGRID) [PMID 36244648]; HEATR3 (BioGRID) [PMID 33961781]; HEXIM1 (BioGRID) [PMID 29845934]; HINT2 (BioGRID) [PMID 32877691]; HLA-B (IntAct) [PMID 17353931]; HMGCLL1 (BioGRID) [PMID 31536960]; HNF4A (BIND) [PMID 14988562]; HNRNPH1 (BioGRID) [PMID 22939629]; HSCB (BioGRID) [PMID 33957083]; HSD17B10 (BioGRID) [PMID 22496890]; HSP90AA1 (BioGRID) [PMID 31536960]; HSP90AB1 (BioGRID) [PMID 31536960]; HSP90B1 (BioGRID) [PMID 31536960]; HSPA1A (BioGRID) [PMID 32687490]; HSPA1B (BioGRID) [PMID 32687490]; HSPA1L (HPRD) [PMID 18332868]; HSPA4 (BioGRID) [PMID 31536960]; HSPA5 (IntAct/BioGRID/HPRD) [PMID 18332868, 28892042, 36042349].
HADHA interacts with HSPA7 (BioGRID) [PMID 32687490]; HSPA8 (HPRD) [PMID 18332868]; HSPA9 (IntAct/BioGRID) [PMID 28892042, 31536960]; HSPB1 (BioGRID) [PMID 30669930]; HSPD1 (IntAct/BioGRID) [PMID 28892042, 29568061]; HTT (IntAct) [PMID 32814053]; ICAM1 (BioGRID) [PMID 31536960]; IFITM1 (BioGRID) [PMID 34709727]; IFITM3 (BioGRID) [PMID 34709727]; IGF1R (IntAct/BioGRID) [PMID 35384245]; IKBKE (IntAct) [PMID 17353931]; IL7R (BioGRID) [PMID 33961781]; IMMT (BioGRID) [PMID 31536960]; IPO9 (BioGRID) [PMID 33961781]; IQCB1 (IntAct/BioGRID) [PMID 21565611]; ITFG1 (BioGRID) [PMID 25437307]; JUN (IntAct) [PMID 25609649]; KAT6A (BioGRID) [PMID 36180891]; KBTBD4 (BioGRID) [PMID 33417871]; KIF14 (BioGRID) [PMID 31586073]; KIF1C (IntAct/BioGRID) [PMID 30021884]; KIF20A (BioGRID) [PMID 31586073]; KIF21A (BioGRID) [PMID 35831314]; KIF23 (BioGRID) [PMID 31586073]; KIFBP (BioGRID) [PMID 35831314].
HADHA interacts with KPNA3 (BioGRID) [PMID 35831314]; KPNB1 (BioGRID) [PMID 35831314]; L1TD1 (IntAct) [PMID 25702638]; LAMA4 (BioGRID) [PMID 33961781]; LARP7 (BioGRID) [PMID 29845934]; LEO1 (BioGRID) [PMID 20305087]; LETM1 (BioGRID) [PMID 31536960]; LGALS1 (BioGRID) [PMID 33961781]; LIMK1 (IntAct/BioGRID) [PMID 32707033]; LIMK2 (IntAct/BioGRID) [PMID 32707033]; LMBR1L (BioGRID) [PMID 31073040]; LOXL2 (BioGRID) [PMID 31409639]; LRPPRC (IntAct/BioGRID) [PMID 28892042, 31536960, 32877691]; LRRK2 (IntAct) [PMID 31046837]; MACROH2A1 (BioGRID) [PMID 35831314]; MALSU1 (IntAct) [PMID 28892042]; MAP1B (BioGRID) [PMID 35777956, 35831314]; MAP1LC3A (IntAct/BioGRID) [PMID 20562859, 24067654]; MAP1LC3B (IntAct/BioGRID) [PMID 20562859, 33545068]; MAP3K1 (IntAct) [PMID 14743216]; MAP3K13 (IntAct/BioGRID) [PMID 32707033]; MAPT (IntAct) [PMID 35063084]; MAST1 (IntAct/BioGRID) [PMID 32707033]; MAX (BioGRID) [PMID 35831314]; MCAT (IntAct) [PMID 28892042].
HADHA interacts with MCM2 (BioGRID) [PMID 25963833]; MCUB (BioGRID) [PMID 32877691]; MCUR1 (BioGRID) [PMID 32877691]; MDH2 (BioGRID) [PMID 32877691]; MECOM (BioGRID) [PMID 23858473, 30462309]; MED23 (IntAct/BioGRID) [PMID 25281560]; MED4 (IntAct/BioGRID) [PMID 25281560]; MEPCE (BioGRID) [PMID 29845934]; MET (IntAct/BioGRID) [PMID 35384245]; METTL15 (BioGRID) [PMID 32877691]; METTL17 (BioGRID) [PMID 32877691]; MEX3C (IntAct) [PMID 22863774]; MGST1 (BioGRID) [PMID 31536960]; MGST3 (IntAct/BioGRID) [PMID 29568061, 31536960]; MIEF1 (IntAct) [PMID 28892042]; MINK1 (IntAct/BioGRID) [PMID 32640226, 32707033]; MOSPD2 (IntAct) [PMID 29858488]; MRM1 (BioGRID) [PMID 29568061]; MRM3 (IntAct) [PMID 28892042]; MRPL11 (BioGRID) [PMID 32877691]; MRPL40 (BioGRID) [PMID 26344197]; MRPL58 (IntAct/BioGRID) [PMID 20186120, 32877691]; MRPS12 (BioGRID) [PMID 32877691]; MRPS26 (BioGRID) [PMID 32877691]; MRRF (BioGRID) [PMID 32877691].
HADHA interacts with MSN (BioGRID) [PMID 22939629]; MT-CO2 (BioGRID) [PMID 31536960]; MTCH2 (BioGRID) [PMID 31536960]; MTERF3 (IntAct/BioGRID) [PMID 28892042, 32877691]; MTERF4 (IntAct) [PMID 28892042]; MTG2 (IntAct/BioGRID) [PMID 28892042, 32877691]; MTIF2 (BioGRID) [PMID 32877691]; MTIF3 (BioGRID) [PMID 32877691]; MTNAP1 (BioGRID) [PMID 32877691, 33961781]; MTRES1 (BioGRID) [PMID 32877691]; MTRF1 (BioGRID) [PMID 32877691]; MTRF1L (BioGRID) [PMID 32877691]; MTRFR (BioGRID) [PMID 32877691]; MYC (IntAct/BioGRID) [PMID 26496610, 29467282, 35013218, 35140242, 36424410]; MYL12A (BioGRID) [PMID 31536960]; MYO7B (IntAct/BioGRID) [PMID 30021884]; NAF1 (IntAct/BioGRID) [PMID 26496610]; NAPA (IntAct) [PMID 28877994]; NAPG (IntAct) [PMID 28877994]; NCBP3 (IntAct) [PMID 32960270]; NDUFA3 (BioGRID) [PMID 31536960]; NDUFA4 (BioGRID) [PMID 31536960]; NDUFA8 (BioGRID) [PMID 31536960]; NDUFA9 (BioGRID) [PMID 31536960]; NDUFAB1 (IntAct) [PMID 28892042].
HADHA interacts with NDUFB8 (BioGRID) [PMID 26344197]; NDUFS1 (BioGRID) [PMID 31536960]; NDUFS2 (BioGRID) [PMID 31536960]; NDUFS3 (BioGRID) [PMID 31536960]; NDUFS5 (BioGRID) [PMID 31536960]; NDUFS7 (BioGRID) [PMID 31536960]; NDUFS8 (BioGRID) [PMID 31536960]; NDUFV1 (BioGRID) [PMID 31536960]; NF2 (HPRD) [PMID 18332868]; NFATC2 (BioGRID) [PMID 27637333]; NFKB2 (IntAct) [PMID 14743216]; NGB (BioGRID) [PMID 31405213]; NID2 (BioGRID) [PMID 33961781]; NIPSNAP1 (BioGRID) [PMID 31536960]; NIPSNAP2 (IntAct/BioGRID) [PMID 20562859, 31536960]; NOA1 (IntAct) [PMID 28892042]; NOD2 (IntAct/BioGRID) [PMID 30833792]; NR2C2 (BioGRID) [PMID 30463901]; NR3C1 (BioGRID) [PMID 35124280]; NR4A1 (BioGRID) [PMID 21988832]; NRP1 (BioGRID) [PMID 33961781]; NRXN3 (BioGRID) [PMID 33961781]; NSUN4 (IntAct) [PMID 28892042]; NTRK1 (BioGRID) [PMID 25921289]; NTRK3 (IntAct/BioGRID) [PMID 32707033, 35384245].
HADHA interacts with NUPR1 (BioGRID) [PMID 32780723]; OCIAD2 (BioGRID) [PMID 31536960]; OGDH (IntAct/BioGRID) [PMID 28892042, 31536960]; OPTN (BioGRID) [PMID 33545068]; OSBPL8 (BioGRID) [PMID 33961781]; P2RY6 (IntAct/BioGRID) [PMID 30833792]; P4HA1 (BioGRID) [PMID 31536960]; PAFAH1B1 (BioGRID) [PMID 37689310]; PAN2 (BioGRID) [PMID 23398456]; PARK7 (IntAct/BioGRID) [PMID 29128334]; PCCB (BioGRID) [PMID 31536960]; PDHA1 (IntAct/BioGRID) [PMID 28892042, 31536960, 34079125]; PDHB (IntAct/BioGRID) [PMID 28892042, 31536960]; PDK1 (IntAct/BioGRID) [PMID 28892042, 29568061]; PDK2 (IntAct) [PMID 28892042]; PDK3 (IntAct) [PMID 28892042]; PDPK1 (IntAct/BioGRID) [PMID 31980649, 32707033]; PER2 (BioGRID) [PMID 35122331]; PHB1 (BioGRID) [PMID 27025967, 31536960]; PHB2 (BioGRID) [PMID 31536960]; PHGDH (IntAct) [PMID 28877994]; PIH1D1 (BioGRID) [PMID 28515276]; PIN1 (BioGRID) [PMID 16055720]; PINK1 (BioGRID) [PMID 31300519]; PKMYT1 (IntAct/BioGRID) [PMID 32707033].
HADHA interacts with PLEKHA4 (BioGRID) [PMID 31091453]; PLEKHA7 (IntAct) [PMID 28877994]; PLOD3 (BioGRID) [PMID 22939629]; PMPCA (BioGRID) [PMID 32877691]; PMPCB (BioGRID) [PMID 32877691]; POLRMT (IntAct) [PMID 28892042]; POMK (IntAct/BioGRID) [PMID 32707033]; POU5F1 (BioGRID) [PMID 26687479]; PPM1G (IntAct/BioGRID) [PMID 28330616, 35831314]; PPP1CA (IntAct) [PMID 25593058]; PPP1R15A (IntAct) [PMID 29109149]; PPP6R1 (IntAct/BioGRID) [PMID 24255178]; PPP6R3 (BioGRID) [PMID 35831314]; PRC1 (BioGRID) [PMID 31586073]; PRDM16 (BioGRID) [PMID 30462309]; PRDX3 (BioGRID) [PMID 31536960]; PRDX4 (BioGRID) [PMID 31536960]; PREB (BioGRID) [PMID 31536960]; PRKAB1 (IntAct) [PMID 17353931]; PRKCZ (IntAct/BioGRID) [PMID 31980649, 32707033]; PRKN (BioGRID) [PMID 35256949, 35509820]; PRPF8 (BioGRID) [PMID 28515276, 35831314]; PSKH2 (IntAct/BioGRID) [PMID 32707033]; PSMD4 (BioGRID) [PMID 12601813]; PTCD1 (IntAct) [PMID 28892042].
HADHA interacts with PTEN (BioGRID) [PMID 31685992]; PTGES2 (BioGRID) [PMID 31536960]; PTPN2 (IntAct/BioGRID) [PMID 27880917]; PTPRD (IntAct/BioGRID) [PMID 27880917]; QRICH1 (IntAct/BioGRID) [PMID 30021884]; RAB11A (BioGRID) [PMID 31536960]; RAB1A (BioGRID) [PMID 31536960]; RAB5B (BioGRID) [PMID 31536960]; RAB5IF (BioGRID) [PMID 31536960]; RAB7A (BioGRID) [PMID 31536960]; RAD18 (BioGRID) [PMID 27377895]; RAF1 (IntAct/BioGRID) [PMID 36244648, 37045861]; RBM39 (BioGRID) [PMID 28302793]; RC3H1 (BioGRID) [PMID 30209976]; RCHY1 (BioGRID) [PMID 34091597]; RECQL4 (BioGRID) [PMID 29229926]; REL (BioGRID) [PMID 27609421]; RELL2 (IntAct/BioGRID) [PMID 28514442, 33961781]; RHOB (BioGRID) [PMID 31871319]; RHOG (BioGRID) [PMID 31871319]; RIGI (BioGRID) [PMID 32513696]; RIN3 (IntAct/BioGRID) [PMID 32552912]; RIPK3 (IntAct) [PMID 14743216]; RIPK4 (IntAct/BioGRID) [PMID 26972000]; RMND1 (BioGRID) [PMID 32877691].
HADHA interacts with RNF113A (BioGRID) [PMID 35819319]; RNF123 (BioGRID) [PMID 29676528]; RPN1 (IntAct) [PMID 28877994]; RPRD1B (IntAct) [PMID 28877994]; RPS19 (BioGRID) [PMID 35831314]; RPS6 (IntAct/BioGRID) [PMID 29568061]; RPS6KL1 (IntAct/BioGRID) [PMID 32707033]; RPSA (IntAct) [PMID 28877994]; RRBP1 (IntAct) [PMID 28877994]; RSPRY1 (IntAct) [PMID 28877994]; RTF1 (BioGRID) [PMID 20305087]; RUFY1 (BioGRID) [PMID 36282215]; SAAL1 (BioGRID) [PMID 33961781]; SAFB (IntAct) [PMID 28877994]; SCARNA22 (BioGRID) [PMID 22751105]; SCCPDH (BioGRID) [PMID 31536960]; SDC1 (BioGRID) [PMID 33961781]; SDC2 (IntAct/BioGRID) [PMID 28514442, 33961781]; SDC3 (BioGRID) [PMID 33961781]; SDC4 (IntAct/BioGRID) [PMID 28877994, 33961781]; SEC13 (IntAct) [PMID 28877994]; SEC23A (IntAct) [PMID 28877994]; SEC23B (IntAct) [PMID 28877994]; SEC24C (IntAct) [PMID 28877994]; SEC61B (HPRD) [PMID 18332868].
HADHA interacts with SEH1L (IntAct) [PMID 28877994]; SEMA7A (IntAct) [PMID 28877994]; SEPHS1 (IntAct) [PMID 28877994]; SEPTIN2 (IntAct) [PMID 28877994]; SEPTIN7 (IntAct) [PMID 28877994]; SERPINH1 (IntAct) [PMID 28877994]; SET (IntAct) [PMID 28877994]; SETD1A (IntAct) [PMID 28877994]; SETDB1 (BioGRID) [PMID 35831314]; SF1 (IntAct) [PMID 28877994]; SFPQ (IntAct) [PMID 28877994]; SFXN1 (BioGRID) [PMID 31536960]; SGF29 (IntAct) [PMID 28877994]; SGTA (IntAct) [PMID 28877994]; SH3BGRL (BioGRID) [PMID 34870550]; SH3GL1 (IntAct) [PMID 28877994]; SH3KBP1 (IntAct) [PMID 28877994]; SHKBP1 (IntAct) [PMID 28877994]; SHMT2 (BioGRID) [PMID 31536960]; SIPA1L3 (IntAct) [PMID 28877994]; SIRT4 (IntAct) [PMID 25525879]; SIRT5 (IntAct/BioGRID) [PMID 30021884]; SIRT7 (BioGRID) [PMID 22586326]; SKI (BioGRID) [PMID 25670202]; SLBP (IntAct) [PMID 28877994].
HADHA interacts with SLC15A3 (IntAct/BioGRID) [PMID 30833792]; SLC16A11 (IntAct) [PMID 28666119]; SLC25A20 (BioGRID) [PMID 31536960]; SLC25A3 (BioGRID) [PMID 31536960]; SLC25A51 (BioGRID) [PMID 32877691]; SLIRP (IntAct) [PMID 28892042]; SMN1 (IntAct) [PMID 28877994]; SMN2 (IntAct) [PMID 28877994]; SMTN (IntAct) [PMID 28877994]; SND1 (BioGRID) [PMID 31536960]; SNRNP200 (BioGRID) [PMID 35831314]; SNRNP70 (IntAct) [PMID 28877994]; SNW1 (IntAct) [PMID 28877994]; SNX9 (IntAct) [PMID 28877994]; SORBS1 (IntAct) [PMID 28877994]; SORBS2 (IntAct) [PMID 28877994]; SOX15 (IntAct/BioGRID) [PMID 35140242]; SOX2 (IntAct/BioGRID) [PMID 35140242]; SPART (IntAct/BioGRID) [PMID 19765186]; SPINT1 (IntAct) [PMID 28877994]; SPRTN (BioGRID) [PMID 33567341]; SPTAN1 (IntAct) [PMID 28877994]; SPTBN1 (IntAct) [PMID 28877994]; SQSTM1 (IntAct/BioGRID) [PMID 20562859, 26043024, 28877994]; SRC (IntAct/BioGRID) [PMID 28877994, 31980649].
HADHA interacts with SRF (IntAct) [PMID 35016035]; SRP9 (BioGRID) [PMID 35271311]; SRRM2 (IntAct) [PMID 28877994]; SRRT (IntAct) [PMID 28877994]; SSBP1 (BioGRID) [PMID 32877691]; SSR1 (IntAct) [PMID 28877994]; STAU1 (BioGRID) [PMID 36232890]; STIP1 (BioGRID) [PMID 33239621]; STK32C (IntAct/BioGRID) [PMID 32707033]; STOML2 (IntAct/BioGRID) [PMID 28877994, 31536960]; STON2 (IntAct) [PMID 28877994]; STT3B (BioGRID) [PMID 22939629]; SYK (IntAct/BioGRID) [PMID 32707033]; TAOK2 (IntAct/BioGRID) [PMID 32707033]; TBCK (IntAct/BioGRID) [PMID 32707033]; TBRG4 (BioGRID) [PMID 32877691]; TES (BioGRID) [PMID 28378594]; TFAM (BioGRID) [PMID 31536960, 32877691]; TFB1M (IntAct) [PMID 28892042]; TFCP2 (BioGRID) [PMID 31501420]; TGFBR3 (BioGRID) [PMID 33961781]; TGOLN2 (IntAct/BioGRID) [PMID 29568061]; TIFAB (IntAct) [PMID 32101751]; TMEFF1 (BioGRID) [PMID 33961781]; TMPO (BioGRID) [PMID 28902428].
HADHA interacts with TMPRSS11B (BioGRID) [PMID 34709727]; TMPRSS2 (BioGRID) [PMID 34709727]; TNFRSF1A (IntAct) [PMID 14743216]; TNIP2 (BioGRID) [PMID 27609421]; TNPO1 (BioGRID) [PMID 35831314]; TNS2 (IntAct/BioGRID) [PMID 30021884]; TOLLIP (BioGRID) [PMID 33545068]; TOMM20 (IntAct/BioGRID) [PMID 29568061]; TOMM22 (IntAct/BioGRID) [PMID 29568061]; TOMM40 (BioGRID) [PMID 26344197, 31536960]; TOMM5 (BioGRID) [PMID 31536960]; TOP3B (BioGRID) [PMID 34709727]; TP53 (BioGRID) [PMID 31152661]; TPTE (IntAct/BioGRID) [PMID 28330616]; TRAF6 (IntAct) [PMID 14743216, 17353931]; TRAP1 (BioGRID) [PMID 34079125]; TRIM14 (BioGRID) [PMID 29053956]; TRIM28 (BioGRID) [PMID 29955894]; TRIM33 (BioGRID) [PMID 36261009]; TRIM67 (BioGRID) [PMID 36215168]; TRIP4 (BioGRID) [PMID 27684187]; TRMT10C (BioGRID) [PMID 35831314]; TRUB2 (BioGRID) [PMID 32877691]; TSFM (BioGRID) [PMID 32877691]; TTC19 (BioGRID) [PMID 33961781].
HADHA interacts with TUBA1A (IntAct/BioGRID) [PMID 29568061]; TUBB (BioGRID) [PMID 34079125]; TUBB4B (BioGRID) [PMID 22939629, 35831314]; TUBG1 (BioGRID) [PMID 23443559]; TUFM (BioGRID) [PMID 32877691]; U2SURP (BioGRID) [PMID 35831314]; UBC (BioGRID) [PMID 16196087]; UBE2M (BioGRID) [PMID 28581483]; UBE2O (BioGRID) [PMID 34921745, 36273042]; UBR4 (BioGRID) [PMID 35831314]; UQCRC1 (BioGRID) [PMID 31536960]; UQCRC2 (BioGRID) [PMID 31536960]; UQCRQ (BioGRID) [PMID 31536960]; USP22 (BioGRID) [PMID 35449157]; USP49 (IntAct/BioGRID) [PMID 19615732]; USP9X (BioGRID) [PMID 35831314]; VANGL1 (BioGRID) [PMID 33961781]; VARS1 (BioGRID) [PMID 35831314]; VCAM1 (IntAct) [PMID 22623428]; VCP (BioGRID) [PMID 35562734]; VDAC1 (IntAct/BioGRID) [PMID 29128334, 31536960]; VDAC2 (BioGRID) [PMID 31536960]; VDAC3 (BioGRID) [PMID 31536960]; VIRMA (BioGRID) [PMID 29507755]; VRK1 (BioGRID) [PMID 28927264].
HADHA interacts with VWA8 (BioGRID) [PMID 32877691]; WBP11 (BioGRID) [PMID 35831314]; WDR76 (BioGRID) [PMID 27248496, 31353912]; WWOX (BioGRID) [PMID 24550385, 30619736]; WWP2 (BioGRID) [PMID 31048545]; YAP1 (BioGRID) [PMID 31501420]; YARS2 (IntAct) [PMID 28892042]; YBEY (BioGRID) [PMID 33961781]; YBX1 (IntAct) [PMID 25497084, 28892042]; YWHAQ (BioGRID) [PMID 15161933]; ZBTB1 (BioGRID) [PMID 24657165]; ZBTB18 (IntAct) [PMID 35800763]; ZBTB7A (BioGRID) [PMID 26446488]; ZDHHC5 (IntAct) [PMID 31402609]; ZFP36L2 (BioGRID) [PMID 29449217]; ZFR (BioGRID) [PMID 22939629]; ZMYND8 (BioGRID) [PMID 25593309]; ZNF746 (BioGRID) [PMID 25315684]; ZNF782 (BioGRID) [PMID 31536960]; ZRANB1 (BioGRID) [PMID 35944360]; ZRANB2 (HPRD) [PMID 18332868].
HADHA is in a complex with HADHB (IntAct/CORUM) [PMID 8163672, 14681455, 29915090].